Diseases of glycosylation
Homo sapiens, Harmonizome dataset Reactome Pathways 2024

Link: https://reactome.org/PathwayBrowser/#/R-HSA-3781865
Set type: pathway
Association: protein-pathway associations from curated pathways
Measurement: association by literature curation

Genes (145):
- POMGNT1 (protein O-linked mannose N-acetylglucosaminyltransferase 1 (beta 1,2-))
- GPC4 (glypican 4)
- GALE (UDP-galactose-4-epimerase)
- NEU1 (neuraminidase 1)
- CSPG5 (chondroitin sulfate proteoglycan 5)
- MUC3B (mucin 3B, cell surface associated)
- ADAMTS4 (ADAM metallopeptidase with thrombospondin type 1 motif 4)
- ADAMTS15 (ADAM metallopeptidase with thrombospondin type 1 motif 15)
- ADAMTS5 (ADAM metallopeptidase with thrombospondin type 1 motif 5)
- EXT1 (exostosin glycosyltransferase 1)
- SDC3 (syndecan 3)
- B4GAT1 (beta-1,4-glucuronyltransferase 1)
- SRD5A3 (steroid 5 alpha-reductase 3)
- ADAMTS7 (ADAM metallopeptidase with thrombospondin type 1 motif 7)
- CHST14 (carbohydrate sulfotransferase 14)
- LUM (lumican)
- GPC5 (glypican 5)
- ALG6 (ALG6 alpha-1,3-glucosyltransferase)
- CFP (complement factor properdin)
- GPC6 (glypican 6)
- ALG13 (ALG13 UDP-N-acetylglucosaminyltransferase subunit)
- DAG1 (dystroglycan 1)
- ADAMTSL5 (ADAMTS like 5)
- THSD7A (thrombospondin type 1 domain containing 7A)
- PMM2 (phosphomannomutase 2)
- FMOD (fibromodulin)
- MUC12 (mucin 12, cell surface associated)
- GALNT12 (polypeptide N-acetylgalactosaminyltransferase 12)
- PGM1 (phosphoglucomutase 1)
- DPM1 (dolichyl-phosphate mannosyltransferase subunit 1, catalytic)
- MUC7 (mucin 7, secreted)
- B4GALT7 (beta-1,4-galactosyltransferase 7)
- ADAMTS3 (ADAM metallopeptidase with thrombospondin type 1 motif 3)
- THSD7B (thrombospondin type 1 domain containing 7B)
- BCAN (brevican)
- C1GALT1C1 (C1GALT1 specific chaperone 1)
- OMD (osteomodulin)
- B3GAT3 (beta-1,3-glucuronyltransferase 3)
- CSPG4 (chondroitin sulfate proteoglycan 4)
- ADAMTS18 (ADAM metallopeptidase with thrombospondin type 1 motif 18)
- BGN (biglycan)
- ADAMTS8 (ADAM metallopeptidase with thrombospondin type 1 motif 8)
- ADAMTSL1 (ADAMTS like 1)
- OGN (osteoglycin)
- GALT (galactose-1-phosphate uridylyltransferase)
- ADAMTSL3 (ADAMTS like 3)
- SPON1 (spondin 1)
- GALK1 (galactokinase 1)
- SPON2 (spondin 2)
- POMT2 (protein O-mannosyltransferase 2)
- CHSY1 (chondroitin sulfate synthase 1)
- ADAMTS6 (ADAM metallopeptidase with thrombospondin type 1 motif 6)
- DPM3 (dolichyl-phosphate mannosyltransferase subunit 3, regulatory)
- ADAMTS20 (ADAM metallopeptidase with thrombospondin type 1 motif 20)
- ACAN (aggrecan)
- GNE (glucosamine (UDP-N-acetyl)-2-epimerase/N-acetylmannosamine kinase)
- MPDU1 (mannose-P-dolichol utilization defect 1)
- AGRN (agrin)
- HSPG2 (heparan sulfate proteoglycan 2)
- C1GALT1 (core 1 synthase, glycoprotein-N-acetylgalactosamine 3-beta-galactosyltransferase 1)
- ALG8 (ALG8 alpha-1,3-glucosyltransferase)
- B4GALT1 (beta-1,4-galactosyltransferase 1)
- ALG2 (ALG2 alpha-1,3/1,6-mannosyltransferase)
- ST3GAL3 (ST3 beta-galactoside alpha-2,3-sialyltransferase 3)
- MUC2 (mucin 2, oligomeric mucus/gel-forming)
- B3GLCT (beta 3-glucosyltransferase)
- MUC5AC (mucin 5AC, oligomeric mucus/gel-forming)
- PRELP (proline and arginine rich end leucine rich repeat protein)
- DPM2 (dolichyl-phosphate mannosyltransferase subunit 2, regulatory)
- SBSPON (somatomedin B and thrombospondin type 1 domain containing)
- ADAMTS1 (ADAM metallopeptidase with thrombospondin type 1 motif 1)
- MUC5B (mucin 5B, oligomeric mucus/gel-forming)
- SDC2 (syndecan 2)
- MUC17 (mucin 17, cell surface associated)
- ADAMTS9 (ADAM metallopeptidase with thrombospondin type 1 motif 9)
- NOTCH2 (notch receptor 2)
- MUC13 (mucin 13, cell surface associated)
- ADAMTS12 (ADAM metallopeptidase with thrombospondin type 1 motif 12)
- EXT2 (exostosin glycosyltransferase 2)
- NUS1 (NUS1 dehydrodolichyl diphosphate synthase subunit)
- GALNT3 (polypeptide N-acetylgalactosaminyltransferase 3)
- DOLK (dolichol kinase)
- THBS1 (thrombospondin 1)
- THSD1 (thrombospondin type 1 domain containing 1)
- ADAMTS2 (ADAM metallopeptidase with thrombospondin type 1 motif 2)
- ADAMTS19 (ADAM metallopeptidase with thrombospondin type 1 motif 19)
- ALG14 (ALG14 UDP-N-acetylglucosaminyltransferase subunit)
- ADAMTS17 (ADAM metallopeptidase with thrombospondin type 1 motif 17)
- LFNG (LFNG O-fucosylpeptide 3-beta-N-acetylglucosaminyltransferase)
- GPC2 (glypican 2)
- CHST6 (carbohydrate sulfotransferase 6)
- DHDDS (dehydrodolichyl diphosphate synthase subunit)
- GPC3 (glypican 3)
- ALG9 (ALG9 alpha-1,2-mannosyltransferase)
- NCAN (neurocan)
- VCAN (versican)
- GLB1 (galactosidase beta 1)
- ALG12 (ALG12 alpha-1,6-mannosyltransferase)
- DCN (decorin)
- ALG3 (ALG3 alpha-1,3- mannosyltransferase)
- ADAMTS14 (ADAM metallopeptidase with thrombospondin type 1 motif 14)
- LARGE1 (LARGE xylosyl- and glucuronyltransferase 1)
- NOTCH4 (notch receptor 4)
- KERA (keratocan)
- ADAMTS16 (ADAM metallopeptidase with thrombospondin type 1 motif 16)
- NOTCH3 (notch receptor 3)
- MOGS (mannosyl-oligosaccharide glucosidase)
- RFT1 (RFT1 glycolipid translocator homolog)
- MUC21 (mucin 21, cell surface associated)
- MAN1B1 (mannosidase alpha class 1B member 1)
- SLC26A2 (solute carrier family 26 member 2)
- MGAT2 (alpha-1,6-mannosyl-glycoprotein 2-beta-N-acetylglucosaminyltransferase)
- MUCL1 (mucin like 1)
- GFPT1 (glutamine--fructose-6-phosphate transaminase 1)
- B3GALT6 (beta-1,3-galactosyltransferase 6)
- CTSA (cathepsin A)
- THSD4 (thrombospondin type 1 domain containing 4)
- HEXB (hexosaminidase subunit beta)
- MUC1 (mucin 1, cell surface associated)
- MUC20 (mucin 20, cell surface associated)
- POMT1 (protein O-mannosyltransferase 1)
- MUC16 (mucin 16, cell surface associated)
- NOTCH1 (notch receptor 1)
- MUC4 (mucin 4, cell surface associated)
- MPI (mannose phosphate isomerase)
- CHST3 (carbohydrate sulfotransferase 3)
- THBS2 (thrombospondin 2)
- ADAMTS10 (ADAM metallopeptidase with thrombospondin type 1 motif 10)
- SEMA5B (semaphorin 5B)
- MUC19 (mucin 19, oligomeric (gene/pseudogene))
- ADAMTS13 (ADAM metallopeptidase with thrombospondin type 1 motif 13)
- MUC6 (mucin 6, oligomeric mucus/gel-forming (gene/pseudogene))
- ALG1 (ALG1 chitobiosyldiphosphodolichol beta-mannosyltransferase)
- ADAMTSL2 (ADAMTS like 2)
- HEXA (hexosaminidase subunit alpha)
- DPAGT1 (dolichyl-phosphate N-acetylglucosaminephosphotransferase 1)
- PAPSS2 (3'-phosphoadenosine 5'-phosphosulfate synthase 2)
- SEMA5A (semaphorin 5A)
- GPC1 (glypican 1)
- MUC15 (mucin 15, cell surface associated)
- SDC1 (syndecan 1)
- ALG11 (ALG11 alpha-1,2-mannosyltransferase)
- ADAMTSL4 (ADAMTS like 4)
- MUC3A (mucin 3A, cell surface associated)
- SDC4 (syndecan 4)
